MP_POOR_GROOMING
Mus musculus, MSigDB 2026.2.Mm, Mammalian Phenotype Ontology

below average standard of cleaning and/or keeping outward appearance tidy (self, mate or offspring)

Exact source: MP:0001443

Members (10):
Arid5b Epg5 Gabra1 Hmox1 Lmna Nox3 Sftpc Slc9a1 Syne1 Ube3b
